Organism: Homo sapiens
Source: miEAA, miRPathDB GO Biological process mature

microRNAs (3):
hsa-miR-25-3p, hsa-miR-7844-5p, hsa-miR-212-3p

microRNA set: cardiac ventricle formation
